# ZBTB39 (zinc finger and BTB domain containing 39)

Organism: Homo sapiens
Source: ChEA3 tissue library, fibroblast
Content: genes co-expressed with the factor in samples of this tissue

Co-expressed genes (300):
LIN28B, ESRP1, NKAIN1, PROM1, IGF2BP1, CHD7, AIF1L, NR6A1, RCC2, TRIM71, PHF21B, TRIM24, VRTN, CRIPTO, SMARCC1, CECR2, DUSP16, TET1, SEPHS1, VANGL2, GABRB3, TDRP, ADD2, POU2F1, KDM1A,
INPP5F, F11R, JPH1, SALL2, PHC1P1, USP44, SLC7A3, SALL4, SYT6, RBPMS2, RAB25, HLA-DPB2, KDM6A, AFDN, CKMT1A, HSD11B2, HCN4, DGKK, LRRN1, CAMKV, JARID2, COBL, GRID2, NSD1, STRBP,
FGFR2, MAL2, TTC9, VWDE, HTR7, CNOT1, EMX1, TICRR, PHC1, KDF1, CCDC88C, FNBP1L, EPHX3, LIN28A, CBX2, FAM169A, DENND1C, ACACA, PROKR1, B3GALT5, PAICS, SORL1, RBM12, EIF4EBP2, ACVR2B,
ENTREP1, RP5-1155K23.4, CGNL1, CXADR, LEMD1, ARID3B, RP11-520B13.8, EP300, GPR19, C13orf42, SINHCAF, SEMA6A, USP9X, FGFBP3, FABP6, HMGB3, PRSS45P, RASL11B, MYCN, MEX3A, LRBA, SPRY4, HOOK1, CKMT1B, KLHL23,
PTPRZ1, ZFP42, L1TD1, BCL9, ANAPC1, RP5-862P8.2, P2RY1, PLCH1, CHST4, TUNAR, GABRQ, CRIP3, GLDC, WNK3, LINGO1, LCK, KLKB1, SBK1, KCNQ2, CUX2, PCDH1, ZNF462, CALB1, CBL, NUP205,
TUBB2B, IGF2BP3, TC2N, EPCAM, UGT3A2, FHIP1A, BEND4, PLA2G3, CACNA2D2, JMJD1C, SYT2, PAK1, XPO5, NANOG, DSG2, NASP, GRK3, TMEM125, MBTD1, RCOR2, NECTIN1, CLDN6, NLN, EPB41, PIM2,
ADGRV1, IGSF21, ZBED10P, CCND2, STK35, RP11-255H23.2, MDN1, ZNF532, ARHGAP19, ZDHHC22, ZNF423, HIC2, N4BP3, PHLPP1, ALMS1, PRKX, TMEM151B, AK4, JADE1, CD24, IGSF9B, UNC13A, GGA2, GABRP, FHDC1,
HNRNPA1, KCNK5, NELL2, EPB41L4B, PPM1H, CACNA1B, IL17RD, MED14, EPHA1, NLGN4X, IQGAP2, STK26, RFX7, BEND3, SMARCD1, PROK2, ANP32A, PREX2, PDE7A, WSCD1, CELSR3, TTLL4, MAP7, TAF4B, XKR7,
GRIK5, ZNF678, TOX3, GCNT2, NALF2, SEMA4D, PROSER1, WNK2, ADAM22, AP1M2, SLC16A9, KIF21B, GRIP1, FAR2P2, PRKCQ, SOX13, SNRPN, SPINT1, HSD17B4, RP11-255A11.4, ZIC2, HAS3, LRP8, KLHL4, LIG3,
AASS, RIMS4, RP11-78F17.3, AGO2, ADCY2, FXYD6, HSPD1, HLA-DPA3, ST6GAL1, PROKR2, WFDC2, TENT5B, GRHL2, CLDN7, SMIM24, LAPTM4B, AMER1, VASH2, PHB1P2, DCP2, IGDCC3, MAPK4, RIMS3, CBLC, MRPS18AP1,
HSP90AB1, LRATD2, G3BP2, PRDM14, AIF1, NUP153, PRSS42P, CNMD, FUBP1, ADGRL2, SHANK2, CGN, RAPGEF5, MYO5C, CRABP1, BUB1B, GRPR, PPP1R16B, CCNB1IP1, MYO3A, FBL, ZMYM3, ARFGEF3, CDH1, PALD1,
MYSM1, TERF1, POLR3G, ZNF398, RFWD3, CDC25A, RBM47, VN1R51P, GPRIN2, ORC1, FRAT2, SEPTIN3, CACNG5, PODXL, RNF44, PLEKHA8, KDR, DDX18, GLT1D1, QSER1, BEX2, PLEKHG4B, DSC2, IGLON5, CDH3
